linoleic acid epoxygenase activity
Macaca mulatta, Gene Ontology annotations

Catalysis of an NADPH- and oxygen-dependent reaction that converts linoleic acid to a cis-epoxyoctadecenoic acid.

Identifier: GO:0071614
Synonyms: linoleic acid monooxygenase activity
Parent terms: is a monooxygenase activity; is a oxidoreductase activity, acting on paired donors, with incorporation or reduction of molecular oxygen
Aspect: molecular function
Evidence codes: IEA electronic annotation

Genes annotated directly (1):
- CYP2J2 (cytochrome P450 family 2 subfamily J member 2): enables, IEA
